Transcription factor: ZNF599 (zinc finger protein 599)
Species: Homo sapiens
Database: ChEA3 tissue library, endocrine glands
Content: genes co-expressed with the factor in samples of this tissue

Co-expressed genes (300):
RP11-307A17.2, AC005281.1, CDC20B, SGSM1, FBXO48, TTPA, RP11-229P13.2, FAM227A, GEMIN2, NCR1, FAM74A4, TLR10, FSD1, RPL12P4, RAB42, KCNK10, DNAH2, VENTXP4, EFCAB5, NUGGC, XKR5, MPP4, CFAP92, ANKLE1, TMIGD2,
PPP5D1P, UIMC1, RP11-7D5.2, ABCB9, SEC14L4, CYP2B7P, SDR42E1, UPB1, SUN3, RP11-339B9.1, AKR7L, RNF157, SF3B5, PSMG4, FAM180B, APOBEC3A, DCX, MSH5, BSND, ZSWIM7, TCF23, NEIL2, TDRD1, ZNF583, PNPLA3,
RP11-310N16.1, ZNF527, PSMC6, AP003068.18, GRM7, TMEM239, MGC2752, DDTL, TRPV3, AC156455.2, AC025335.1, GAPDHP68, LANCL3, AC013474.4, BNIP3P28, ZNF681, BNIP3P37, GSTA9P, RP11-313J2.1, CCDC28A-AS1, HMGB1P8, RP11-473P24.2, MANSC1, PNPLA5, TMEM130,
LRRC37A9P, NPFFR1, FAM131A, STX1B, CH17-60O17.11, IGHVII-44-2D, OLA1P2, ZNF713, SLC29A4, MTCO3P13, TMEM213, GTF2IP11, RP11-849H4.2, XTBD1, FAAP24, MLKL, UXT, PLA2G2C, LA16C-431H6.6, FOXRED2, TRIM46, IRF5, ZNF257, RP11-506B6.7, TFB1M,
ZNHIT1, GALNT13, TERF2, MOCS3, ST13P5, ISG20L2, MTND1P9, HSP90AB7P, TNFRSF13C, SLC25A38, ITIH1, ZFR2, ASZ1, GALNT4, AK7, ANXA13, XXBAC-BCX105G6.12, SPACA9, HMGB1P39, RPL37P6, BRI3BPP1, GPR157, CARD14, LILRA5, LMX1B,
C2CD2L, RP11-507E23.1, SPEF2, PIWIL3, CCDC158, PHAX, GALR1, NNAT, EXOC3L2, CCR6, CRIPTO3, RBP5, CTD-3105H18.18, RP11-294O2.1, ANGPT4, PSMD10, RP11-1012A1.4, HMGN2P46, EEF1A1P4, POLR3K, NPM1P18, KCNA7, KCNK6, CMC2, RP11-467J12.4,
C5AR2, RPL26P30, ARL11, RP5-859M6.1, CNOT9, LA16C-60G3.7, PPIL6, TMC7, SBSPON, NLRC3, IGHVII-44-3, RPL8P2, BCL7A, SYN3, CCDC27, RAB3A, AP4S1, KIF6, RPL21P33, FGF22, FADS6, RP5-1000K24.2, FAM177A1, AUNIP, CFL1P2,
SLC2A14, RP11-23J18.1, UBE2L5, MAMDC4, AC005019.2, SLC12A3, SERPINI2, RP13-198D9.4, ARMC9, AL356289.1, NPAP1P3, AL353662.1, IL12B, RP4-635E18.9, CCNB1IP1, DNAAF1, SERF1A, SIVA1, CCL23, RP11-804M7.1, SPOP, ZNF563, XKR4, GRM3, MRPS7,
ZBP1, CCT6P2, NELL1, ORM2, PIWIL2, SLA2, ASPA, CSNK1A1L, RP11-232D9.2, AHSA1, ENTR1P2, RP3-486I3.4, XTBD1P1, RP11-815J4.5, GXYLT1P2, AC073464.4, RP3-403A15.5, ZDHHC8BP, COPS4, GJD2, C1QTNF6, KLK2, SVOP, RP11-15G8.1, UGT3A1,
DMBX1, HIGD1AP1, RPL6P25, KRABD4, ZNF490, ENKUR, CLXN, RPAIN, PTGR2, METTL6, FBXW4P1, FMNL1, CTB-159G17.3, MRPS18C, CTD-2542C24.2, TSLIG3C, MRPL51, RNF181, EEF1GP8, ARSG, AP002381.2, EFCAB11, RPS6P21, BUD23, CCNB3P1,
UNC13C, BEND2, KNG1, HOXB8, KLHL33, VAMP5, RP11-96L14.7, AC115617.2, TOX3, REEP1, CAPN13, RPS24P13, TMEM145, MICOS10, SPATA22, CLEC18A, MS4A10, AL360294.1, NPC1L1, NME4, SHISAL2A, HP, CYLC2, ACTG1P11, ACTG1P2,
CTD-2086L14.1, LLPH, RPL23AP43, RP11-146N23.1, ZBTB8A, SKIDA1, AQP6, METTL22, GRK7, RP11-257K9.8, RHBG, RP11-349N19.2, CFHR1, RP11-215A21.2, TOMM7, POTEH, DNAH9, ZNF114, RP11-339A7.1, GPR37L1, FRG1BP, ODAD1, THOC5, CCDC159, NPHP1
